Organism: Aspergillus nidulans FGSC A4
Source: Gene Ontology annotations
Aspect: molecular function
Evidence codes: IEA electronic annotation

Genes annotated directly (2):
- ANIA_10290 (pyridoxamine-phosphate oxidase PDX3): enables, IEA
- ANIA_05134 (glutamate synthase (NADH)): enables, IEA

Further genes annotated to more specific terms (17):
ANIA_08359, ANIA_10863, ANIA_02566, ANIA_10901, ANIA_03291, ANIA_01586, ANIA_07641, ANIA_00174, ANIA_07451, ANIA_02350, ANIA_01808, ANIA_05276, gdhA, ANIA_07187, ANIA_02532, ANIA_08454, ANIA_05690

GO term: oxidoreductase activity, acting on the CH-NH2 group of donors
Catalysis of an oxidation-reduction (redox) reaction in which a CH-NH2 group acts as a hydrogen or electron donor and reduces a hydrogen or electron acceptor.
Identifier: GO:0016638
Parent terms: is a oxidoreductase activity
Child terms with annotated genes: glutamate synthase activity (1); oxidoreductase activity, acting on the CH-NH2 group of donors, NAD or NADP as acceptor (3); oxidoreductase activity, acting on the CH-NH2 group of donors, oxygen as acceptor (15); oxidoreductase activity, acting on the CH-NH2 group of donors, disulfide as acceptor (1)
